# LK-2

Organism: Homo sapiens
Source: Harmonizome dataset GDSC Cell Line Gene Expression Profiles
Set type: cell line
Association: gene-cell line associations by differential expression of gene across cell lines
Measurement: gene expression by microarray

A immortal human cell line cell that has the characteristics: Human lung squamous cell carcinoma cell line.TKG0494 (Deposited from Tohoku Univ.). (Cell Line Ontology, CLO_0050064)

High expression (144):
TRPC3, CABYR, NUP88, CEP112, FGF3, MYL10, ASPSCR1, PCCA, CLDN11, FNDC3A, PXMP2, DROSHA, KRT31, WNT11, KCND2, UCK2, SESN1, GGH, PRMT3, SLC1A5, TAF15, FKTN, PTPRO, TDO2, MSX2,
NDUFS6, PENK, WFS1, CHST11, WRN, EDN3, FGF20, IL23A, HOXC5, SLC9A2, GNAI1, PPM1D, VGLL3, LHX6, PTPRE, AEN, ALDH3A1, CXCL14, AARSD1, FGF9, DYNC1I1, FECH, THUMPD2, DKK2, SDF2,
MYH7B, TRIAP1, HDDC2, RNF43, EDAR, FGL2, SEMA6A, TUB, WIF1, FGF4, TPD52L1, PTCH1, KRT23, RAB28, RBP1, VSNL1, MTREX, DEFA5, MSX1, ALDH1A1, SMYD2, GPR37, CNOT6, MYO10, PSEN2,
FABP4, TGS1, ADH5, RARB, SURF2, PRKD1, REG1A, HYAL1, CLIC5, DLX5, ECPAS, MED13, SLCO2A1, PTPRD, ASF1A, ABHD2, PSMD11, IGF1R, COPZ1, GZMB, ME1, FZD10, LEMD3, PTHLH, MAFG,
PLPPR4, PRDM13, CACNA2D3, WNT5A, CPSF6, ADAMTSL2, HYPK, CD36, CCT5, PLA2G12A, EPHA4, ZFAND1, MTERF1, SOX14, CYP2A13, DUSP12, ORC4, PRKAB1, POM121, GPR75, TARS1, ACTL6A, TOR1A, HOXA9, LIN7A,
RRP15, TCHH, SCLY, CRIPT, FZD1, SUPT7L, CST1, RYK, GAL, MYL1, OLA1, EIF3J, VPS13D, MRPL58, CBS, PATJ, NELL2, DPYSL3, MGAT5

Low expression (194):
TM9SF4, IFI35, NDRG1, FABP7, RRAS, EMP3, HCFC2, SCG2, KBTBD11, MSR1, LAIR1, MYOT, CAPNS1, MAG, LTBP4, IDH3G, LY6E, TGFBR3, CLCN6, RPH3AL, ADA, POU4F2, SLC12A4, IFNA2, SULT1C2,
AFG3L2, SYTL2, ILK, DYRK3, KERA, DNM3, ELL, RECK, LDB3, TREM1, RPE65, COL8A2, LHPP, VKORC1, ITGB3, EIF1AY, PF4V1, NRL, SCAMP2, FYB1, FBXO40, SULT1A3, EDDM3B, ZNF350, FAM90A1,
GRIK5, GPSM3, SERPINA6, ASB9, PJA2, GJA4, CEACAM8, AJAP1, SLC19A3, GSDMD, TAPBP, WDR44, SUCLG1, SPTBN4, NDUFA1, MRPL44, PSMB9, CIITA, ACTB, ZNF137P, GRK5, IFI6, PSMG2, HR, ZXDB,
VAV3, CALM3, HAUS5, ZNF345, KLF6, ZEB1, ATP2B4, CIC, PSMB8, RIT2, CPB1, CRLF2, EGR2, TBCC, ABCD2, FOXC2, SLC9A6, SCIN, SRD5A2, STAT1, ROBO3, RAP2C, CD70, ODAM, COL16A1,
PSME1, HAAO, SLCO4A1, LGR5, KCNC2, JAK3, MAPK3, ESS2, HECTD3, IFT27, AGFG2, CLDN5, SCARA3, MAST3, ZFP36L2, ABR, BCAN, AMOT, PSG7, MMP8, B2M, C3AR1, NPHS1, GTPBP6, CDC42SE2,
CYP2U1, PAF1, FER, COL13A1, KREMEN2, PARP3, S1PR2, ELK1, SIRPA, RAB3D, CDKAL1, CDC25B, ARG1, TEF, IGFBP4, TBX4, ACSM1, NUBP2, OLR1, COL21A1, MYH6, TFPT, ZNF83, ZNF432, IFI44L,
PCDH11Y, UGT2B28, GRM7, GEM, HTR3A, TAOK2, CYP2B7P, TMEM140, INO80B, TLL2, GRM5, DIO1, H1-2, DELEC1, THBD, BTN3A3, RAB33A, DENND3, TNFSF14, GYPA, RABAC1, CLEC3B, CYP26B1, SMG6, ZNF280A,
ANGPTL7, ZNF331, RHOH, IGFLR1, COPB1, UBE2L6, GEMIN4, GJA5, TEC, CAPN5, RAB27B, TAP2, KRT84, MBOAT7, VASP, SERPINA5, WFDC8, MYO1F, SLC25A1
